Organism: Candida albicans SC5314
Source: Gene Ontology annotations
Aspect: molecular function
Evidence codes: IBA biological aspect of ancestor

Genes annotated directly (1):
- PUT2 (1-pyrroline-5-carboxylate dehydrogenase): enables, IBA

GO term: L-glutamate gamma-semialdehyde dehydrogenase (NAD+) activity
L-glutamate 5-semialdehyde + NAD+ + H2O = L-glutamate + NADH + 2 H+.
Identifier: GO:0003842
Parent terms: is a aldehyde dehydrogenase (NAD+) activity
